Organism: Sus scrofa
Source: Gene Ontology annotations
Aspect: cellular component
Evidence codes: IBA biological aspect of ancestor; IEA electronic annotation

Genes annotated directly (2):
- ATF4: part of, IBA; IEA
- CREB1 (cAMP responsive element binding protein 1): part of, IBA; IEA

GO term: ATF4-CREB1 transcription factor complex
Transcription factor complex consisting of ATF4 and CREB1 subunits that is capable of binding to cAMP response element (CRE) (consensus: 5'-GTGACGT[AC][AG]-3') as part of the positive regulation of transcription. Regulatory targets include the GRP78 (HSPA5) promoter in humans, whose activation by this complex is part of the ER stress response pathway.
Identifier: GO:1990589
Parent terms: is a RNA polymerase II transcription regulator complex
